Organism: Homo sapiens
Source: Enrichr library DepMap WG CRISPR Screens Broad CellLines 2019
Set type: genes whose CRISPR knockout reduces the fitness of a cancer cell line
Resource: https://depmap.org/

Genes (333):
ABHD17A, ABI1, ACD, ACOT12, ACSL3, ACTR3, ALX3, AMY2A, ANKRD11, ARF6, ARHGAP1, ARHGAP11A, ARHGAP11B, ARHGEF5, ARHGEF7, ARID3A, ARPC2, ASF1B, ASS1, ATMIN, ATP2C1, ATP5MC1, ATP5MG, ATP5PB, ATP5PF,
ATP6V0E1, BBLN, BET1, BOLA2, BORCS5, BRD1, BRIP1, C16orf86, C17orf58, C19orf25, C3orf38, CAND1, CBLN1, CCDC137, CCDC74B, CCNT1, CD2BP2, CDH2, CDH5, CDK4, CENPF, CENPP, CHCHD3, CHD1, CHLSN,
CIT, CLK2, CLPS, CMIP, COIL, COL7A1, COX10, COX11, COX4I1, CRAMP1, CSDE1, CSH2, CTAGE9, CTDNEP1, CUL7, CYB5B, CYP4F11, DDN, DERL2, DGKE, DHRS4, DIDO1, DLD, DLG5, DLGAP5,
DNAJA1, DNAJC13, DND1, DNMT1, DPPA2, DTX2, E2F3, EAPP, EFR3A, EGLN2, EIF2AK4, EIF3J, ELP4, EMC2, EPC2, EPSTI1, ESCO2, ESPN, FDX1, FETUB, FIBP, FIS1, FNDC10, FOSL1, FOXC2,
FOXL2, FOXRED1, FSAF1, GABPB1, GATAD2A, GCSH, GLRX3, GNAQ, GOLGA6L10, GOLGA6L6, GOLGA8R, GOT2, GPAT2, GPHRA, GTF3C3, GUCA2A, H1-4, H2BC3, H4C12, HNRNPA0, HNRNPA2B1, HNRNPCL1, HOXB5, HSBP1, ICMT,
IDH1, IGSF3, IHO1, ILK, INPP4A, IPO5, ISCA1, ITGAV, ITGB5, JUN, KCTD10, KEAP1, KIAA1143, KIF15, KIF18B, KIF20A, KIF20B, KIF2C, KLF16, KLF7, KRT6A, KRTAP10-9, KRTAP19-3, KRTAP21-1, KRTAP9-4,
LENG1, LIAS, LIMS1, LIN52, LIN54, LINC02875, LIPT1, LMAN2, LRWD1, LSM10, LTB4R2, LYSET, MAEA, MAPK1, MAPRE1, MDM2, METTL15, MEX3A, MGAT1, MGAT2, MINDY2, MPZL1, MRPL1, MRPL22, MRPL24,
MRPL30, MRPL44, MRPL46, MRPL48, MRPL51, MRPL58, MRPS2, MRPS28, MRPS30, MSRB1, MT2A, MTMR3, MTRNR2L1, MXRA7, MYCBP, NAA30, NDUFA10, NDUFA5, NDUFAF7, NDUFB2, NDUFB3, NDUFB7, NDUFB9, NDUFC1, NDUFC2,
NDUFS1, NDUFS3, NDUFS7, NDUFS8, NDUFV2, NFYA, NME2, NME5, NRAS, OGDH, OSBP, OST4, OVOL2, PABIR1, PAK2, PALB2, PCDHA4, PCED1B, PDCD6IP, PDK2, PDZK1IP1, PFDN4, PGPEP1, PI4KB, PLEKHN1,
PMM2, PNRC2, POLQ, POTEI, PPFIA4, PPM1D, PPM1J, PPP2R2A, PRDX6, PRP4K, PTMA, PUM2, PXN, QRICH1, RAB10, RAB7A, RAC3, RAD1, RARRES2, RASA4, RCE1, RFC1, RFFL, RGPD4, RMND5A,
RPL22L1, RPL26L1, RPP25L, RRAGA, RSAD1, RSU1, SAP130, SCAF4, SEPHS1, SET, SFR1, SGCE, SGPP1, SHOC2, SLBP, SLC22A17, SLC2A1, SLC35G6, SLC39A10, SLC9D1, SLX9, SMAGP, SMUG1, SOX10, SPDYE1,
SPG21, SPNS1, SPRING1, SPRR2G, SPTSSA, SREBF1, SREK1, STRA13, STUB1, SUDS3, SYNCRIP, TAF12, TAF1A, TBC1D3F, TBP, TBX2, TEAD4, TEPSIN, TIGD1, TIMM17A, TLCD1, TMED10, TMEM127, TMEM240, TMEM64,
TNPO1, TNS3, TPM4, TRIM49C, TRMT10C, TRMT6, TSC2, TTF1, TUBA3D, TUBA4A, TUSC2, TVP23C, TWF1, UBE2Z, UBIAD1, UCHL5, USP17L5, USP19, UTP6, VAPA, VCL, VPS39, VPS54, WWTR1, YWHAZ,
ZFP36L1, ZFTRAF1, ZNF133, ZNF205, ZNF24, ZNF3, ZNF335, ZNF469

Set: HT-1080
